Gene list: PMC10363146-41598 2023 38681 MOESM1 ESM.pdf-428-PBK PBK
Species: Homo sapiens
Database: Enrichr library Rummagene kinases
Study: PMC10363146
Set type: gene sets mined from supplementary tables of open-access papers
Resource: https://rummagene.com/

Genes (26):
- CST3 (cystatin C)
- MACF1 (microtubule actin crosslinking factor 1)
- IRF4 (interferon regulatory factor 4)
- TRIM16 (tripartite motif containing 16)
- TRIM16L (tripartite motif containing 16 like (pseudogene))
- IDUA (alpha-L-iduronidase)
- EVA1A (eva-1 homolog A, regulator of programmed cell death)
- VASN (vasorin)
- GFRA1 (GDNF family receptor alpha 1)
- FGF16 (fibroblast growth factor 16)
- RND1 (Rho family GTPase 1)
- PYGL (glycogen phosphorylase L)
- WDFY4 (WDFY family member 4)
- PAK1IP1 (PAK1 interacting protein 1)
- TNNI2 (troponin I2, fast skeletal type)
- CAMK1D (calcium/calmodulin dependent protein kinase ID)
- RPE65 (retinoid isomerohydrolase RPE65)
- CCT5 (chaperonin containing TCP1 subunit 5)
- ZNF668 (zinc finger protein 668)
- STIP1 (stress induced phosphoprotein 1)
- FAR2 (fatty acyl-CoA reductase 2)
- FCGR3A (Fc gamma receptor IIIa)
- TMEM151A (transmembrane protein 151A)
- MICALL1 (MICAL like 1)
- FCGR3B (Fc gamma receptor IIIb)
- HAS3 (hyaluronan synthase 3)
